Herbaspirillum sp. BH-1: curated Gene Ontology annotations
Source: UniProt-GOA
Evidence codes: IDA direct assay

purine-containing compound metabolic process (biological process, GO:0072521)
- trtA (Triuret hydrolase TrtA): involved in, IDA PMID:33172891

hydrolase activity, acting on carbon-nitrogen (but not peptide) bonds, in linear amides (molecular function, GO:0016811)
- trtA: enables, IDA PMID:33172891

identical protein binding (molecular function, GO:0042802)
- trtA: enables, IDA PMID:33172891

protein homodimerization activity (molecular function, GO:0042803)
- trtA: enables, IDA PMID:33172891
